# Anton's syndrome

Organism: Homo sapiens
Source: Enrichr library Rare Diseases AutoRIF ARCHS4 Predictions
Set type: genes associated with a disease
Resource: https://amp.pharm.mssm.edu/geneshot/

Genes (200):
ABCA2, ABR, ACAP3, ADAM11, ADGRB2, AGAP2, AIFM3, AK5, ANKRD24, ARHGAP35, ARHGEF11, ARHGEF25, ASPNAT, ATN1, ATP1A3, ATP2B2, ATP2B3, ATP6V0A1, B3GAT1, BCL2L2, BRSK1, BSN, CABP1, CADM3, CALM3,
CAMK2A, CAMK2B, CAMK2N1, CAMKK2, CAMTA2, CASKIN1, CCK, CDC42BPB, CEND1, CHD5, CHN1, CHRM1, CLIP2, CLIP3, CLSTN3, CNTNAP1, COBL, CPLX1, CPLX2, CPNE6, CTIF, DAB2IP, DDN, DIRAS1, DIRAS2,
DLG4, DLGAP1, DLGAP3, DNAJB2, DNAJC6, DNM1, DOCK3, EPB41L1, FAIM2, FAM131B, FAM163B, FAM168A, FBXL16, GABBR1, GABRA1, GABRD, GAS7, GDI1, GNAO1, GPRC5B, GRIN1, HCN2, HECTD4, HIPK2, HPCA,
HPCAL4, IDS, IGSF8, JPH3, KCNA2, KCNC1, KCNC3, KCNH3, KCNJ4, KCNJ9, KCNS1, KCNT1, KIAA0513, KIF1A, KIF5A, KLC2, KNDC1, LGI3, LMTK2, LMTK3, LYNX1, MAOB, MAP1A, MAP3K10, MAPK8IP1,
MAPK8IP2, MAPK8IP3, MAPRE3, MCF2L, MEGF8, MICAL3, MINK1, MTSS2, MTURN, MYORG, NACC2, NAPB, NCDN, NCS1, NDRG2, NDRG4, NGEF, NPTXR, NRGN, NRXN2, OGDHL, PACSIN1, PAQR6, PCDHGC5, PDZD4,
PHF24, PHYHIP, PI4KA, PIP5K1C, PITPNM3, PKD1, PLEKHB1, PLEKHM2, PNMA8B, PPFIA3, PPP2R2C, PPP3R1, PRKAR1B, PRKCE, PSD, RAB3A, RAB6B, RAP1GAP, RAPGEF4, RASGRF1, RIMS3, RP5-1187M17.10, RPH3A, RUNDC3A, SCAMP5,
SCN1B, SCN2B, SEPTIN4, SEPTIN5, SLC12A5, SLC17A7, SLC1A2, SLC22A17, SLC25A18, SLC25A23, SLC6A1, SLC6A17, SLC8A2, SNAP25, SNAP91, SNCB, SNPH, SORT1, SPTAN1, SPTBN1, SPTBN2, SPTBN4, STX1B, STXBP1, SULT4A1,
SV2B, SYN1, SYN2, SYNGR1, SYP, SYT7, TAOK2, TEF, THRA, TMEM151B, TMOD2, TOLLIP, TOM1L2, TPPP, TUBB4A, UNC13A, UNC5A, VAMP2, VSNL1, WBP2, YWHAG, YWHAH, ZC3H7B, ZNF365, ZSWIM8
